GW475620X
Homo sapiens, Probes & Drugs

Targets (5):
- CSNK1E (casein kinase 1 epsilon): inhibitor; biochemical pActivity 5.78
- MAPKAPK2 (MAPK activated protein kinase 2): inhibitor; biochemical pActivity 6.07
- MAPK14 (mitogen-activated protein kinase 14): inhibitor; biochemical pActivity 6.03
- CIT (citron rho-interacting serine/threonine kinase): inhibitor; biochemical pActivity 5.77
- CSNK1D (casein kinase 1 delta): inhibitor; biochemical pActivity 6.12
